Gene set: Glaucoma
Species: Homo sapiens
Database: Enrichr library GeDiPNet 2023
Set type: genes associated with a disease
Resource: http://gedipnet.bicnirrh.res.in/

Genes (349):
ABCA4, ACOXL, ACVR1, ADAMTS10, ADAMTS16, ADAMTS17, ADAMTS3, ADAMTSL1, ADAR, AFAP1, AGBL5, AGK, AHI1, AHR, ANGPT1, ANKH, ANKLE2, ANTXR1, ARHGEF12, ARHGEF18, ARL2BP, ARL3, ARL6, ARSB, ARVCF,
ASB10, ATR, ATRIP, ATXN2, B3GALNT2, B3GAT3, B3GLCT, B4GAT1, BAZ1B, BBS1, BBS2, BCOR, BDNF, BEST1, BICC1, BNIP1, BTNL2, BUB1, BUB1B, BUB3, C14orf39, CA4, CADM2, CADPS, CANT1,
CARD10, CASC20, CAV1, CAV2, CBS, CCBE1, CCDC22, CCDC28B, CDHR1, CDKN2A, CDKN2B, CDKN2B-AS1, CENPE, CEP152, CEP57, CERKL, CFAP418, CHEK2, CHRDL1, CHST14, CHST3, CISD2, CLIP2, CLN3, CLRN1,
CNGA1, CNGB1, CNTNAP2, COL11A1, COL1A1, COL2A1, COL3A1, COL4A1, COL5A1, COL5A2, COMT, COX7B, CPAMD8, CPAP, CRB1, CREBBP, CRPPA, CRX, CRYAA, CYP1B1, CYP1B1-AS1, DAG1, DDIT3, DDX3X, DERA,
DGKD, DHCR7, DHDDS, DHX38, DNAJC24, EBP, ELN, ELP4, EP300, ESCO2, ETS1, EXOC2, EYS, FAM161A, FARS2, FAS, FASTKD1, FAT4, FBN1, FBXO32, FKRP, FKTN, FLNA, FMNL2, FNDC3B,
FOXC1, FOXE3, FREM2, FSCN2, GJA1, GJB3, GJB4, GMDS, GMPPB, GNAQ, GP1BB, GSN, GTF2I, GTF2IRD1, GUCA1B, GZF1, HCCS, HDAC8, HERC2, HGSNAT, HIRA, HLA-DRB1, IDH3A, IDH3B, IDUA,
IFIH1, IFT140, IFT172, IFT88, IMPDH1, IMPG2, JMJD1C, KDSR, KIAA1549, KIF11, KIZ, KLHL7, KMT2A, LARGE1, LIMK1, LINC02052, LMO7, LMX1B, LOXL1, LOXL1-AS1, LPP, LRAT, LTBP2, MADD, MAK,
MASP1, MECOM, MERTK, MFRP, MMP1, MPP7, MYLK, MYOC, MYOCOS, NAA10, NDP, NDUFB11, NEDD9, NEK2, NF1, NHS, NIPBL, NLRP3, NOD2, NR2E3, NR3C1, NRL, NTF4, OCRL, OFD1,
OPTN, OVOL2, PAX6, PCARE, PCNT, PDE6A, PDE6B, PDE6G, PDE7B, PEX1, PEX10, PEX11B, PEX12, PEX13, PEX14, PEX16, PEX19, PEX2, PEX26, PEX3, PEX5, PEX6, PIK3C2A, PIK3R1, PITX2,
PKN2-AS1, PLCE1, PLEKHA7, PLK4, PLOD1, PMM2, POMGNT1, POMGNT2, POMK, POMT1, POMT2, PRANCR, PRCD, PRDM5, PRKAG2, PROM1, PRPF3, PRPF31, PRPF4, PRPF6, PRPF8, PRPH2, PRSS56, PTCH1, PTCH2,
PTGER3, PTGS2, PTPN22, PUS1, PYCR1, RAD21, RAPGEF5, RARB, RASA1, RBBP8, RBFOX1, RBP3, RDH12, RECQL4, REEP6, RFC2, RGR, RHO, RIGI, RLBP1, RNASEH2A, RNASEH2B, RNASEH2C, RNU4ATAC, ROM1,
RP1, RP2, RP9, RPE65, RPGR, RREB1, RS1, RXYLT1, SAG, SAMHD1, SBF2, SCAPER, SDR9C7, SEC24C, SEMA4A, SETD5, SH3PXD2B, SIX6, SKIC2, SKIC3, SLC25A4, SLC4A4, SLC7A14, SMC1A, SMC3,
SNRNP200, SPATA7, SRBD1, SRD5A3, SRY, STUB1, SUFU, TBC1D20, TBL2, TBX1, TDRD7, TEK, TGFB1, TGFB2, THSD7A, TIMP3, TMCO1, TMCO1-AS1, TMEM181, TMEM98, TOPORS, TOR1AIP1, TP53BP2, TRAIP, TREX1,
TRIM44, TRIP13, TTC8, TUB, TULP1, TXNRD2, UBA52P6, UFD1, USH2A, VCAN, VHL, WASHC5, WDR36, WFS1, WT1, XYLT1, YAP1, YARS2, ZEB1, ZFPM2, ZNF408, ZNF469, ZNF513, ZSWIM6
